FAM135B
Homo sapiens, miEAA, miRTarBase mature

microRNAs (4):
- hsa-miR-361-3p
- hsa-miR-2114-3p
- hsa-miR-6823-3p
- hsa-miR-615-3p
